# endoplasmic reticulum quality control compartment

Organism: Canis lupus familiaris
Source: Gene Ontology annotations
Aspect: cellular component
Evidence codes: IBA biological aspect of ancestor; IEA electronic annotation

A subcompartment of the endoplasmic reticulum in which proteins with improper or incorrect folding accumulate. Enzymes in this compartment direct proteins with major folding problems to translocation to the cytosol and degradation, and proteins with minor folding problems to the ER, to interact with chaperon proteins.

Genes annotated directly (2):
- FBXO6 (F-box protein 6): is active in, IBA | located in, IEA
- SYVN1 (synoviolin 1): is active in, IBA | located in, IEA

Genes annotated directly: located in, IEA (9):
EDEM3, RHBDD1, ERLEC1, HERPUD1, EDEM2, CALR, EDEM1, ERN2, CANX

Identifier: GO:0044322
Synonyms: ER quality control compartment; ERQC
Parent terms: is a cellular anatomical structure; part of endoplasmic reticulum
